Lung_Mahadevan05_10genes
Homo sapiens, GeneSigDB

Table 2. Selected genes that were induced at least SLR of ? 1 (2-fold) in response to SRM 1649a exposure NOTE: Selected genes that were induced by at least a SLR of ? 1 in response to SRM 1649a treatment. The data represents mean ± SD where n = 2 arrays per treatment. All genes were significantly altered (P ? 0.05) on exposure to SRM 1649a except for those indicated as not significant (NS) following the gene symbol.

Tissue: Lung
Study organism: Human
Platform: affy_U133A
Source paper: PMID 15735009, Table21

Genes (10):
- SLC2A1 (solute carrier family 2 member 1)
- JAG1 (jagged canonical Notch ligand 1)
- CYP1B1 (cytochrome P450 family 1 subfamily B member 1)
- CCN1 (cellular communication network factor 1)
- MCL1 (MCL1 apoptosis regulator, BCL2 family member)
- PPARG (peroxisome proliferator activated receptor gamma)
- CCN2 (cellular communication network factor 2)
- FOS (Fos proto-oncogene, AP-1 transcription factor subunit)
- JUN (Jun proto-oncogene, AP-1 transcription factor subunit)
- DUSP1 (dual specificity phosphatase 1)
